Organism: Homo sapiens
Source: Enrichr library Rummagene transcription factors
Set type: gene sets mined from supplementary tables of open-access papers
Resource: https://rummagene.com/

Genes (12):
- CASP1 (caspase 1)
- CD274 (CD274 molecule)
- CHUK (component of inhibitor of nuclear factor kappa B kinase complex)
- IKBKB (inhibitor of nuclear factor kappa B kinase subunit beta)
- IL10 (interleukin 10)
- NFKBIA (NFKB inhibitor alpha)
- NLRP3 (NLR family pyrin domain containing 3)
- NR2C2 (nuclear receptor subfamily 2 group C member 2)
- RELA (RELA proto-oncogene, NF-kB subunit)
- TAB2 (TGF-beta activated kinase 1 (MAP3K7) binding protein 2)
- TAB3 (TGF-beta activated kinase 1 (MAP3K7) binding protein 3)
- TRAF6 (TNF receptor associated factor 6)

Gene list: PMC10349640-fimmu-14-1181121.pdf-15-NFKB1 3 NFKB1
Study: PMC10349640
